Set: Abnormal Enzyme/Coenzyme Activity MP:0005584
Species: Mus musculus
Database: Enrichr library MGI Mammalian Phenotype Level 4 2024
Set type: genes associated with a phenotype
Resource: http://www.informatics.jax.org/

Genes (193):
Abcb4, Abhd4, Abhd6, Acadl, Acadvl, Ace2, Acer1, Acot13, Acvrl1, Adap1, Adcy1, Adcy5, Adcy8, Adipor1, Agpat1, Ahr, Akr1a1, Aldh2, Apoe, Arsk, Asah1, Asl, Ass1, Atox1, Atp1a3,
Atp7a, B4galt1, Bckdhb, Bcl3, Bmal1, Bud23, Cacna1s, Cacna2d2, Cbl, Ccs, Cd38, Cd8b1, Cda, Cdc25a, Cdk5rap1, Cln3, Cox7a2l, Cryba1, Cs, Cspg4, Ctsc, Cyld, Cyp11b1, CYP4F11, Dcaf11,
Ddah1, Dgkd, Dhcr7, Dhrs3, Dhrs9, Dll1, Dsel, Emc10, Enam, Ethe1, Exoc6, Fas, Fgf10, Fktn, Foxo6, Fshr, Fuca1, Galc, Gapdh, Gba1, Gba2, Gde1, Glrx2, Gnas, Gnptab,
Gnptg, Gpc3, Gpd1, Gpi1, Gpt2, Gpx1, Gzmb, H6pd, Hacd1, Hcfc1, Hck, Ppox, Hgsnat, Hint2, Hsd11b1, Ifnar1, Il4, Il9, Inpp5a, Jak2, Klf15, Kmo, Large1, Ldha, Lepr,
Letm1, Lipe, Lox, Lpin1, Lpin2, Lpin3, M6pr, Map3k12, Map4k5, Mapk8, Mapk9, Mdh1, Mga, Mgam, Mocs2, Psap, Mterf1a, Myh6, Nat1, Nat8l, Ndufs4, Neu1, Nf1, Nfe2l2, Nqo1, Nqo2,
Omp, Opa1, Otc, Pank1, Pappa, Pde10a, Pde1a, Pde8a, Pex7, Phkb, Piezo1, Pisd, Pklr, Pnliprp1, Pnp, Pnpla2, Poldip2, Pomgnt1, Pomgnt2, Pon1, Pon2, Ppme1, Ppp1r3a, Ppp1r3c, Prkca,
Prop1, Pygl, Ret, Rgn, Rnase1, Rnf180, Scarb2, Scube3, Selenbp1, SERPINA3, Serpinb9, Serpine1, Slc13a1, Slc16a2, Slc18a2, Slc25a19, Slc2a1, Slc33a1, Slc6a8, Slc9a6, Slk, Surf1, Me1, Thap11, Thbd,
Thra, THUMPD3-AS1, Timp2, Tm4sf5, Tmbim1, Tnfaip2, Tnfrsf21, Tpi1, Tpo, Upp1, Uros, Uts2, Vamp8, Vdr, Wfdc1, Ywhaq, Zdhhc3
